# GCM2 (GCM transcription factor 2)

Organism: Homo sapiens
Source: TFLink, small-scale evidence

Targets (2):
- CASR (calcium sensing receptor): inferred by curator [TRRUST]; PMID 29087512, 18712808
- PTH (parathyroid hormone): inferred by curator [TRRUST]; PMID 20558332, 29087512
